Organism: Homo sapiens
Source: DisGeNET, all sources
Class: Finding

Score 0.1 to 0.3 (9):
CTBP1, LETM1, NF2, PCNT, RPS6KA3, WHCR, NSD2, CPLX1, FGFRL1

Disease: Pseudoepiphyses of the metacarpals
UMLS: C1860253
